Organism: Mus musculus
Source: singleCellBase
Tissue: Heart

Markers, PMID 32013057 (35):
- Pde8b (phosphodiesterase 8B)
- Plxdc2 (plexin domain containing 2)
- Arhgef17 (Rho guanine nucleotide exchange factor 17)
- Mdga2 (MAM domain containing glycosylphosphatidylinositol anchor 2)
- Gucy1b1 (guanylate cyclase 1, soluble, beta 1)
- Il34 (interleukin 34)
- Art3 (ADP-ribosyltransferase 3)
- Lin7a (lin-7 homolog A, crumbs cell polarity complex component)
- Ebf2 (early B cell factor 2)
- Adgrl3 (adhesion G protein-coupled receptor L3)
- Rgs5 (regulator of G-protein signaling 5)
- Sema5a (sema domain, seven thrombospondin repeats (type 1 and type 1-like), transmembrane domain (TM) and short cytoplasmic domain, (semaphorin) 5A)
- Dlc1 (deleted in liver cancer 1)
- Zeb2 (zinc finger E-box binding homeobox 2)
- Map2 (microtubule-associated protein 2)
- Myo1b (myosin IB)
- Gucy1a1 (guanylate cyclase 1, soluble, alpha 1)
- Cfap54 (cilia and flagella associated protein 54)
- Tbc1d1 (TBC1 domain family, member 1)
- Ahr (aryl-hydrocarbon receptor)
- Nrxn1 (neurexin I)
- Trpc3 (transient receptor potential cation channel, subfamily C, member 3)
- Irag1 (inositol 1,4,5-triphosphate receptor associated 1)
- Tnfrsf21 (tumor necrosis factor receptor superfamily, member 21)
- Cacnb4 (calcium channel, voltage-dependent, beta 4 subunit)
- Cald1 (caldesmon 1)
- Rerg (RAS-like, estrogen-regulated, growth-inhibitor)
- Ano1 (anoctamin 1, calcium activated chloride channel)
- Serpini1 (serine (or cysteine) peptidase inhibitor, clade I, member 1)
- Abcc9 (ATP-binding cassette, sub-family C member 9)
- Slc12a2 (solute carrier family 12, member 2)
- Pdgfrb (platelet derived growth factor receptor, beta polypeptide)
- Plxdc1 (plexin domain containing 1)
- Cacna1a (calcium channel, voltage-dependent, P/Q type, alpha 1A subunit)
- Dgkb (diacylglycerol kinase, beta)

Cell type: Myoblasts, Heart
Papers: Single-Nucleus Sequencing of an Entire Mammalian Heart: Cell Type Composition and Velocity
